Gene list: Hereditary retinal dystrophies
Species: Homo sapiens
Database: Enrichr library PheWeb 2019
Set type: genes mapped to variants associated with a trait
Resource: http://pheweb.sph.umich.edu/

Genes (13):
- COL5A1 (collagen type V alpha 1 chain)
- MID1IP1 (MID1 interacting protein 1)
- PLXDC2 (plexin domain containing 2)
- MGMT (O-6-methylguanine-DNA methyltransferase)
- TPK1 (thiamin pyrophosphokinase 1)
- CACNA1C (calcium voltage-gated channel subunit alpha1 C)
- SLC26A3 (solute carrier family 26 member 3)
- KCNA5 (potassium voltage-gated channel subfamily A member 5)
- ANKRD7 (ankyrin repeat domain 7)
- RPS12 (ribosomal protein S12)
- NTNG1 (netrin G1)
- ADGRB3 (adhesion G protein-coupled receptor B3)
- CYB5R1 (cytochrome b5 reductase 1)
